# RO4602005-000

Organism: Homo sapiens
Source: Probes & Drugs

Targets (14):
- CDK17 (cyclin dependent kinase 17): inhibitor; biochemical pActivity 7.14
- CDK5 (cyclin dependent kinase 5): inhibitor; biochemical pActivity 6.63
- CDK2 (cyclin dependent kinase 2): inhibitor; biochemical pActivity 7.42
- CCND1 (cyclin D1): biochemical pActivity 8.52
- CDK16 (cyclin dependent kinase 16): inhibitor; biochemical pActivity 8.03
- CDK7 (cyclin dependent kinase 7): inhibitor; biochemical pActivity 6.09
- CDK4 (cyclin dependent kinase 4): inhibitor; biochemical pActivity 5.84
- CDK6 (cyclin dependent kinase 6): inhibitor; biochemical pActivity 5.76
- CDK1 (cyclin dependent kinase 1): inhibitor; biochemical pActivity 6.64
- SLK (STE20 like kinase): inhibitor; biochemical pActivity 6.07
- NNT (nicotinamide nucleotide transhydrogenase): inhibitor; biochemical pActivity 5.77
- PSMC4 (proteasome 26S subunit, ATPase 4): inhibitor; biochemical pActivity 5.85
- CAMK1G (calcium/calmodulin dependent protein kinase IG): inhibitor; biochemical pActivity 6.84
- CDK9 (cyclin dependent kinase 9): inhibitor; biochemical pActivity 6.69
